Organism: Sus scrofa
Source: TISSUES (Jensen lab), experiments channel; confidence from 1 to 5 (part 1 of 3)
Aspect: BrendaTissueOBO

Genes annotated directly: confidence 0, Array (3853):
XKRX, LOC100525729, LOC100158167, KCTD11, NR2C1, L3MBTL3, PACS1, ZNF75D, DOK2, BID, PHYHIP, HNMT, STEAP1, ANO9, SIK1, CHST12, NEURL1B, HS3ST3A1, GAD2, IQUB, WNT3, TRIM21, FAM20C, SNX11, ILKAP,
CYP4A24, CA10, AP1S1, USF2, PRSS55, MTAP, ACP6, LOC100622424, DDN, SLC45A4, FST, GPN1, DDX20, SART3, METRN, LNPEP, WNT2, EDDM3B, CYP2C293, UPB1, ZNF395, SCNN1D, PLD2, SH3GLB2, CYP27A1,
C1GALT1C1, GDF11, UBE2O, BLOC1S2, RFWD3, COL19A1, NCF1, BICDL1, C6H19orf18, KIF26B, ELMOD3, ATR, PGM2, RDH5, SLC35F1, SLCO5A1, RPS19, ANKRD42, FUT9, SH3TC2, MX2, LOC110259104, AKT1S1, GGH, MCF2,
INTS7, SOX9, SERPINA5, RANBP17, REL, NHLH2, SLC5A4, WBP1, PPIP5K1, LTV1, KRT32, SP7, FAM3A, MAP1LC3A, REM1, DCP1B, ADAP1, POU2AF1, IGSF9, INF2, DNTTIP1, ZC3H6, ECHS1, SLC12A9, NKX3-1,
EBP, VPS11, SLC28A1, METTL1, C7orf50, APBB1, TLNRD1, AAAS, DOLK, RUNX1, RGP1, SBSPON, CCDC107, HMGN3, SORL1, PITRM1, RRS1, DCUN1D4, PGM3, NDUFAF1, ENTREP2, EFNA5, AGAP3, VCF1, A0A287AW63_PIG,
WDR25, PWP2, KCNS3, TRAF2, TMEM116, TOR2A, ADAT2, PTPRE, LOC100514986, CRNN, BACH1, RASA3, AFG2B, ACAT1, BZW2, PTPRZ1, ART4, ACOX3, RRP9, DEFB1, DUS1L, DUOXA2, NR5A2, SRCIN1, TBCCD1,
SLC25A24, TBC1D30, RNF121, PAQR3, CASS4, SST, LRRC43, CUEDC1, FGG, TXLNG, A0A287B4H3_PIG, LOC100513259, CCN5, ABCG8, RAD54L2, LOC110259001, ZBTB7B, AGTPBP1, ESCO2-2, PDE7B, TMEM62, SOCS7, TTC9B, GRHL3, MCM8,
GLMN, BLMH, SLC12A7, TRAP1, KIF21A, PSMC6, RBKS, HEPACAM2, SLC26A6, TLE1, THUMPD3, CAMSAP2, LIG1, GALNT16, MOB4, ABHD10, HACL1, PTH2, SGMS2, UNC50, ZNF629, BRAT1, TMEM168, RPA3, SPATA3,
CADPS2, DNAL4, COL15A1, ZNF646, ZNF572, RNF157, MED10, RAB11FIP5, ZNF182, DOCK4, KIAA0513, RARG, C12orf49, QPCT, ABCB6, RIMS1, PFDN6, GSTO1, ZNF365, LZTR1, THUMPD2, PAQR4, NDUFS6, MOB3C, ADAMTS19,
KLHL12, VCPIP1, RNF223, SOHLH1, CDC37L1, ICMT, DPP3, DHCR7, OR10Z1, FRMPD2, KAT8, TJP2, STK33, ELAC1, NECTIN2, FECH, NUDT14, C15orf39, SP9, SEC11C, ABITRAM, PTGES3, NPHP3, RCBTB1, GBE1,
GON4L, PHF7, TAFA3, JMY, LOC100737069, CRYGN, LMTK1, HTR2A, KIAA0586, ENTR1, STOML2, FAM171B, LOC110258323, IZUMO2, ARID4A, CUTC, DDX24, FAM222B, CEP41, C2CD2, MANSC4, PM20D2, AAGAB, COP1, NEURL4,
PARP11, FCRLA, ZC3H12C, COLEC10, PAK1IP1, WRAP73, SLC44A3, TRIM13, SPSB3, PALS1, GADD45G, ATXN7L2, CDH16, ARNT2, LANCL1, PADI2, MIDEAS, FBXO24, DNAH9, TRIM41, LETM2, LMO7, EFR3B, ZCRB1, FBXO9,
SLC24A2, TLL2, LOC100157169, MEPCE, VGLL4, PANX1, RASGRP1, TFIP11, OIP5, HSF1, LOC110259265, DSTYK, VPS8, PSD, PITPNM3, FABP5, IFFO1, RAB11FIP4, C3orf67, PTOV1, HELB, UBE3A, GRIK3, SUSD4, RIMBP2,
ITM2A, IL18BP, SERPINB8, NRG3, GUF1, RAPGEF5, COMTD1, NLRC3, MCUR1, TRPV5, PSMB7, FUOM, SH2B1, GASK1A, CLCC1, SPOCK1, DDX23, SGMS1, NEK6, HSD11B1L, N4BP3, ZNF518B, SESN2, LINS1, FAM3B,
LYPLA2, ABHD14A, GSKIP, MAGI2, PHKG2, NOL6, LOC100521877, ASTE1, F1S501_PIG, PPP1R21, LITAF, ESPNL, FUT1, STX12, ZNRF2, PEF1, NTN4, SIRT1, ACADS, RPS6KA5, CAMSAP1, ARHGAP45, A0A5G2RFA1_PIG, TCHHL1, SCIMP,
ARHGAP17, FAM89A, KDM6B, OGFOD3, DNAJA3, KCTD12, CNKSR1, H2AC1, PIANP, DENND2B, PPP2R5B, TMEM239, DNAJC17, MTF2, NCLN, CUL2, GTSF1, DCX, EBNA1BP2, RILP, SLX4, MAGI1, NFKBIE, USB1, TRNT1,
PLCD3, GRID2, DOK5, NRIP2, SERPINB5, LOC100516084, TCAP, C6orf62, ADSS2, KLHDC7B, BLOC1S5, PGAM5, IGSF8, CRLS1, RFC5, NOX4, PYROXD2, C1orf53, SMARCE1, CLIC5, XPNPEP2, CBFA2T3, FOXF2, NUS1, PRPSAP1,
PDIA5, CHGB, UNC13B, XRN2, AGTR2, MIR124A-2, GALP, AKR7A2, NUDT6, SLC35F3, LLPH, SMPD3, LOC100153719, DMRT1, DCBLD2, CAMKV, PIKFYVE, ZNF76, TERF2IP, PPM1J, SEMA3F, CFAP70, SH2D4B, FZD3, SP6,
LOC100737816, DOP1B, CNTNAP1, TAF1B, BCAM, DNAJC7, COLGALT2, ROBO2, TMEM222, EIF1B, MNX1, GAREM1, TMEM255B, GRAP2, ENDOV, FGGY, ZNF428, MGAT4C, OSGEPL1, SNRPA1, CD53, CNTN3, KIF27, TIAM1, COX18,
S100PBP, CDKN2C, SAMD14, FNDC1, EMILIN3, SLC66A2, SYNPO2L, SLC25A34, DAP3, TAF11, NRXN1, GSTK1, CTBP2, TMEM63A, F1SER8_PIG, PML, TARDBP, UPTI, STIM2, TRIM72, LRP12, DOLPP1, MYO1B, HEY2, CHADL,
MNDA, NSL1, RRH, KIRREL3, PEAR1, SLC26A5, PLP1, BCORL1, COL13A1, MC3R, SNRPC, NPC1, OTUD6B, CRLF3, SF3B6, CAPN3, MCRS1, I3LN83_PIG, RHOBTB1, DIPK2B, ETNPPL, SMURF1, NDUFA8, HSD17B1, DDX60,
NOL10, RRP1B, CDKN3, C15orf48, SCAF1, ATP6V1F, GMPS, PNLIP, ZNF385B, FGF23, PHLDA2, RPL38, LOC396787, PROM1, STXBP6, FGF2, LOC100152712, CCDC74B, TCTN3, GFOD1, CPEB1, SLCO1A2, GUSB, UCHL1, SSTR1,
I3LND9_PIG, BCOR, ZC2HC1A, UTP18, FKBP1B, GSPT2, ssc-miR-19b, DZANK1, ZDHHC18, XKR4, MBOAT7, STAG3, ATXN7L1, STX6, VEGFC, CDC123, CCNB2, RAB27A, PDYN, SYNJ1, RASEF, ING1, ATP6V1H, GMCL1, MCCD1,
I3LQ36_PIG, EIF2D, NIPSNAP1, USP11, TOX, RWDD2A, TMEM8B, GRP, SUGT1, PHKB, NAGPA, DNAJC18, GCLM, METTL24, NFE2, MRPL35, TLR8, PHF10, INSYN2A, RIPK3, NRAP, LOC106507488, AK1, EML3, ABCC10,
MUC20, IRS4, RIPK4, PRND, ANGEL2, RARS2, LOC641352, DNAJC27, LRRC57, DGAT1, ACKR1, STAMBP, NALF2, WDR87, ZFP1, ELP5, PPP1R3D, CLDN7, RPAP3, MACROH2A2, KCNJ14, RRM2B, CSRNP1, COL8A2, AZIN2,
OLFM3, SAG, CLDN23, IFT56, FOXRED2, SIPA1L2, NPSR1, TBATA, NDUFB6, DHX29, PRRC2B, ARID3B, PLA1A, THBD, DHFR, SOCS6, ARHGEF10L, LOC102158088, PIEZO2, TRIM35, DET1, BRD7, DEFB110, ZNF7, MICALL1,
SYNGR3, SLC1A7, TRAFD1, LNPK, LMLN, RASSF1, CMTM7, HERC6, TAF10, MCRIP2, C2orf72, S1PR2, ATP10D, PLAUR, DIP2B, GMNN, CHMP1A, ANAPC11, NDUFB5, LOC100512976, STC1, PALM2AKAP2, PRRT2, ZNF26, ZMAT1,
BMPER, ESRRB, LOC100736607, LMBRD1, PTPRJ, C4A, NME6, HHEX, PCSK9, LYN, LCORL, MON1B, MAD2L1, A0A287A642_PIG, SNRNP48, NLRP7, TMEM138, TBC1D16, SLC4A1AP, SMPDL3A, ENGASE, FTCD, SERPINB9, PAK3, AHRR,
YDJC, ICA1, OBI1, AHCY, ATP10A, C16orf58, CIB2, FHIP2B, SLTM, RFC3, UTP25, PKIB, NDRG2, F12, A1BG, DENND4B, ZC3H4, LCK, AXIN2, CECR2, CAV2, TMEM98, MTPAP, TLCD3B, FKBP3,
C11orf65, LAMA3, CHN1, ZC3HC1, AKAP9, ERICH3, RAD52, SHOX2, LYRM1, HSD11B1, ABCF2, MSH2, DLX1, PRKCQ, ZNF451, P2RX6, BTN1A1, A0A287BQ31_PIG, C4orf46, PGD, APOO, CREB3L4, CYP1A1, ZNF287, SLC45A2,
TMEM129, NDUFAF3, MRPS31, TMEM170B, FAM81A, TNFRSF19, ASB15, TNIP1, ADRB1, SDAD1, NUP42, MRPL28, PELP1, SCD, ST8SIA2, PPL, THEMIS2, TMEM160, GC, NEFL, SPP1, CDCA7, EPB41L3, EEIG2, NPFF,
PLCG1, CRY1, IFI44, FNDC4, EFNB2, CLEC12A, FLYWCH1, NEURL1, MKRN2, CASP9, CEP57, NDUFA5, UACA, DCPS, ZCCHC4, UBA6, TCERG1, NOX5, GTF3C6, ABCA7, ESAM, PRKRA, LOC100523913, TUBGCP3, BPIFA1,
TSPAN6, TRNAU1AP, ENSA, GK, GTF2H2C, RPS27A, DPH5, KLHL2, PNP, CELA2, SLC1A3, RASL10A, LSM3, HELLS, NPY1R, ALG13, MRPL10, PKDCC, LOC100524737, ANKRD33B, DSE, EPCAM, PLK1, TFPI, ALKBH4,
TUFM, CARD19, PKP1, EFS, ARHGAP23, UNC13C, SLC39A14, HEMK1, KIF2C, JCHAIN, SNCA, EBF2, TTBK2, HAS2, P2RY1, MEGF8, JAG2, SMC1A, MIR204, TTLL12, SLC35E4, SMYD1, CRYL1, LOC100157987, PPP2R5D,
STARD13, KLK1, SLC9A7, NOL4, TINF2, MRPS5, ADAM21, PALS2, DOK7, CACNG1, MFAP3, KIAA1328, CTNNA3, CFTR, CLEC1A, MUSK, CSNK1G2, FAR2, CRPPA, A0A5G2QE41_PIG, NPRL3, SOX11, UBE2V1, WDR76, SGCG,
F1S6S2_PIG, SLC25A47, PDZD7, CNPY2, NEXMIF, RTTN, PM20D1, MTMR11, USP5, ADGRB2, ARL4A, SCN4A, POLE, PLCH1, SLC35H1, CGREF1, PARVB, KY, TDRD9, MANF, TCEAL1, TTYH2, NEIL3, TMEM145, SPATA6,
CHMP4C, LOC110255217, MYCN, CCR10, ADHFE1, SYNJ2, HSD3B1, ADAR, ssc-miR-2366, HOXB6, SCN1B, HOXB8, IFT22, LAMP1, FNDC5, CHRD, ZPR1, CBX8, DDX47, MTRR, PIMREG, FUNDC1, GRIK2, TBX18, NTPCR,
ZBTB8A, PPIH, CLDN8, FAM170B, SERPINA3-2, TEX10, DLD, ST6GALNAC6, BAHD1, FTH1, MINDY3, SH3BGR, PPME1, ATP6V1G2, KLHL14, PPP2R3A, LOC100152428, SDF2L1, YEATS4, GRTP1, SCUBE1, ATF5, HMGXB3, CREB3, OXSM,
NPAT, MSRB1, METTL6, CD3D, SGPP1, GPR176, TIPE3, CIAPIN1, PRIM1, CARNMT1, HMX1, ZNF276, RPTOR, CA2, DYNC1I2, PRKCG, IGSF9B, AHCYL2, TBC1D8, PSMG4, SP4, LGI4, NTNG1, FGF12, C1orf112,
PRSS56, SPINK4, CASP10, CD69, WDR27, TMEM242, ARHGEF11, PRSS12, AVPR2, PDK2, PBDC1, SGSM2, A1CF, DEFB114, MYOM1, N4BP2, FAT2, RRAGC, PRICKLE3, NT5C, MAP3K12, LOC100624086, FBLN7, SH2D6, LSM14A,
INHBA, LZTS3, GRIA1, CEP170B, GRIN2A, CTRL, PRPH, DAPK1, FOS, SLITRK5, CABCOCO1, TCF7L1, CPOX, MRPS6, SYT13, GARIN1A, SPATA13, SLC39A8, A0A5G2RHI4_PIG, ISM2, B4GAT1, EPN3, MRPL46, IMPA1, A0A5G2QKY7_PIG,
EIF2B3, EML2, TM4SF18, NDUFB9, DHRS13, FBXO17, MINDY4, TP63, ZNF175, GK5, CCDC71, CIDEC, SLC28A3, F13A1, FGR, TAMALIN, LOC100624683, DIO2, ERICH1, HES3, ABCA5, LUC7L, HOXD3, PHGDH, MYBPC2,
CRTC3, AKAP5, RPL10L, CD200R1, PLEKHA2, EXD2, RHNO1, TERF1, KLHL20, SNX20, CFAP184, INPP5D, HMOX2, RPRML, CXXC5, MINAR1, CNKSR3, LOC100155138, MED17, HSF2, CLEC2D, LOC100520757, PENK, F1S975_PIG, GRK4,
DUSP10, IFT38, IRF9, ILDR2, INO80E, LGI1, CASQ1, ITFG2, CENPE, RABGEF1, RNF144B, TMEM114, STRIP1, CLEC7A, GHR, JAK2, RIMKLB, CHD1, EHD4, SCN5A, LEO1, UTP3, FGFR3, SYNDIG1L, MEOX1,
ZSWIM5, LOC100736743, BIVM, CYRIB, CNST, TSTD1, TOR1AIP2, SDSL, ssc-miR-155-3p, ZNF215, A0A5G2RGZ8_PIG, SLC68A1, TMEM150C, PPP1R35, ABCA3, SBF1, GDPD5, TCTN2, CTNNBL1, ABHD6, NQO2, EXOG, NCMAP, GMPR2, CROT,
DECR2, CLDN14, FBXL6, MED8, SLC8A3, WDR91, GPAT3, LOC100512174, GULP1, EXPH5, CENPC, SRXN1, RIPK1, NAPB, SFTPB, LOC100516631, STUB1, YBX2, AQP4, DMXL1, DRD2, FAM53C, A0A287ATV8_PIG, SHB, LETM1,
VIL1, LIN52, LCP1, PRR15, MAGEF1, SULT4A1, LRRIQ1, NPLOC4, GPRASP3, TRAF3, ADCK1, ITPKC, KRT75, B4GALT2, MAP3K13, LOC110260678, TNFRSF4, GET1, LOC100512926, ZW10, NME2, MTMR10, WASF3, OR6P1, ST6GAL2,
MYOC, PTPN23, SBSN, LRRTM4, HECA, LYAR, ALS2, FSCN2, CNPY3, KMT2B, HSPBAP1, ADARB1, REV1, SMC2, DUSP28, ssc-miR-143-3p, CTDP1, MYO10, BCL7B, GPATCH2, BTC, RAPGEF4, MAP3K8, MIR187, MIR1285,
NOP2, ZNF326, COPS9, KCNJ11, IGSF1, A0A5G2QIM0_PIG, REPIN1, TAF3, SLCO2B1, RGS22, ICE2, NTF4, SFRP5, GATA4, NFX1, ZFP92, FIGN, SMUG1, LNX2, MTHFD1L, UNKL, MTMR4, FBXO25, CDKL1, PAPOLG,
LOC102161654, LTBR, OR4K17, ABCG1, MRPS30, GFRA4, ARID1B, TNNC2, NDUFA3, SLC12A8, PRKDC, TCP11L2, HIGD1A, LMX1B, TRUB2, RBM22, EYA2, DENND2C, LGALS4, PPP1R9B, CIBAR1, MEMO1, COL4A4, SDR42E1, HS6ST3,
ATOSB, SDC1, SLC16A6, CACNA1I, RINL, ROBO4, TLR5, SPTB, TCHP, DNAL1, LY75, ISG20L2, NT5M, CDNF, HIBCH, TOR4A, WDR6, FASTKD4, LOXL3, AGTRAP, PLAA, I3LA07_PIG, SERTAD4, MCEE, RPRD1A,
RCCD1, NR1H2, XRCC3, NTM, TRMT2B, AP1G2, CYB5R1, HMGCLL1, CELA1, FERMT1, TMEM101, AP5S1, KLHL3, IL18R1, SPTLC3, LOC100157581, BPHL, E2F6, TULP3, LOC100525053, LOC100624109-2, ALDH1L1, CSPP1, SLITRK4, FXYD5,
ATOH8, ZDHHC23, AP1S2, BNIP1, ATP4B, NMRAL1, DDX31, NAA30, GRK7, C5H22orf23, PHYHD1, RHBDF2, GCC2, SNAPC1, LRR1, SASH3, VAMP1, COMMD2, NELFA, WNT1, HIPK3, VCAM1, ADORA2B, MMAB, AMIGO3,
FAM217B, CALY, IFT122, PCDH19, S100A14, SLC25A16, LOC100151922, MT1A, RNF20, IKBKB, FRMD3, SLC35A2, C12orf29, QSOX1, LOC100155088, PIH1D1, RHBDD1, F1SF13_PIG, CEP89, MIS18BP1, TMCC1, WDR38, POU6F2, TXNRD2, F1SSN1_PIG,
LOC100622415, TFF2, DVL1, SKOR2, PREX2, ECHDC3, NUDT13, DUSP13B, ITGB4, GPC4, CUL5, TPRG1L, RAI2, PICK1, EVI5L, BCL6B, PHLPP2, LRP11, STK24, ZSWIM8, SFT2D2, LOC100737988, NKG7, CHPF, GLRB,
LOC100624226, TP53, SLC5A8, MYCT1, MRE11, ELL2, GCKR, FBXW8, SPMI, MAN1C1, MSI1, NRG4, NTRK2, RUFY4, TRABD, RGS17, FRG1, LHX6, QRFPR, CYB561D1, USP2, SRM, C2CD3, TRIM25, LRP2,
WNT9B, PGAP6, LOC100620339, PLIN3, AKAP7, F1S1S3_PIG, LDLRAD1, CYP39A1, CRYBA4, FAABTP, ASAP2, CBX4, SEL1L3, LOC100520342, RAD54B, SPTA1, ABCB5, ODAD4, EIPR1, RCHY1, PHF24, CCBE1, POLR1F, SKIL, LRRN2,
SIX1, NMBR, MIER1, THTPA, DIS3, KSR1, NEFM, TSPAN12, ASF1A, AMFR, ZNF740, MYO18B, PRMT9, ZNF185, MFSD8, ACE, OLF42-3, ATG12, USP35, RNF7, TLR9, LHX8, LOC100156611, CCT8L2, PARP14,
MTERF2, LGI3, SLC25A20, KHNYN, BEX1, CISD3, ID4, JADE1, SH3BP5L, ZNF438, BRINP2, ATL1, WDR35, RAB4A, MIR98, TNNT2, ITPR3, SEC61B, KIF14, GGA2, RPL22, FAM193A, LOC100156062, FXR2, UXT,
SLC25A25, BRPF3, STK32A, MVP, ARPC3, WNT5B, EGFL7, FAM124A, CRELD2, CHCHD10, NUDCD3, UBE2D4, MCM3, GTF3C3, CYP51A1, ME2, HTT, P3H3, KAZALD1, SLC46A3, SLC16A7, FGF21, ELAPOR2, ABHD3, GLMP,
FZD6, LONRF1, POFUT1, ZNF641, AP4S1, RLF, XPA, PCNX2, LDLRAD4, ZNF787, EIF2B2, ANKMY2, WHAMM, RFLNB, GALE, LRRK1, ZBTB26, RTN4IP1, DMRTB1, DDX4, FCGBP, CLASRP, LOC110257692, ALX1, RMC1,
TIMM21, TUFT1, MCHR1, CDR2L, NDUFB11, ATP6V0A4, POLR3F, GPR15LG, RAD51AP1, PROK1, DMRTA2, SARNP, ARL4D, KCNK17, PRKCH, UGGT2, DNAJC16, STS-2, TTR, STK32C, CD8A, ALAS1, IFT88, GNB3, TRAPPC12,
POLDIP2, TLE3, GPR108, ETV1, MIRLET7I, CNTN1, CDH6, NDOR1, TMEM42, LOC100522263, TRAPPC2B, DNAJC12, CDKN1A, KCND2, MPI, SEMA4A, WFDC5, ARID5A, PIP4K2C, PWP1, PHB2, LOC110258900, PLAG1, GAS2, ONECUT2,
GGA3, SPRY4, SCRT1, UBN1, GRAMD4, CRABP2, RPUSD3, NOC3L, COL9A2, NFYA, IL20RA, GGACT, AKAP17B, FBXO22, CYB5D2, DYM, ESRP1, SHPRH, HP, AK2, LIPG, CAPRIN1, TELO2, PKN3, DOCK5,
EXOSC2, PPP1R3B, PIP4P1, TRMU, MPLKIP, LOC100517649, GORAB, FBXO3, FAM221B, DZIP3, MTCL1, FGF8, RFTN1, RTP1, CFB, INPP5F, LOC100520313, ALKBH8, ARHGEF39, WWC1, LOC100519177, FANCI, ZNF18, PGAP3, RASGEF1A,
FAM78A, ATG14, ZNF184, SLC43A2, METTL25, LEF1, EMILIN1, KRT10, CCDC14, DPH6, RECQL, CHM, MAST2, SEC61G, BICRA, ZNF34, GPD1L, PPP6R3, ME1, CEP131, NFATC2, INTS2, CCDC136, MYH14, SNX14,
TTC39B, CIDEA, LOC100517771, NOB1, UNC5D, PNOC, PIDD1, OASL, HSDL1, COG2, ESCO1, B4GALT3, C7orf25, ZBTB33, TNK2, SSX2IP, ZFYVE26, HAT1, RCL1, LRRC8B, BPIFB2, SH3BP5, IRGQ, LOC110255204, PTPN3,
CD79B, LOC100520992, KCND3, EPHB4, AGAP2, SCUBE2, PLD1, TMEM183A, POMT1, PLLP, KCP, ZNF25, RPAP1, TRIM4, ZNF689, NAA35, P3H4, NGB, LINGO1, ALDOC, FEM1C, MMP11, HNRNPLL, THG1L, FITM1,
JPH1, PAQR6, ADORA3, ZNF449, NUP107, VANGL1, NUP133, CHAD, PMEPA1, SLC25A53, CCDC121, KLKB1, COX17, NKAP, FHDC1, ERBB2, NUBP2, CADM3, DSG1, TEFM, FAM149B1, SFXN3, UPF2, ORAI2, DNAJB12,
TAF1A, RAB35, CRTAP, F1S9H7_PIG, ITGA2B, TNNI1, RBM23, LOC100156119, CLDN3, SLC5A6, MLH1, POLL, PCGF6, MRPL50, CYFIP2, GATM, ATXN7L3, CCDC90B, LOC100519710, TTC24, DYNC2I1, IFI35, MIR9-1, MED7, SELP,
ADCY10, DDRGK1, RTRAF, MTCP1, PDGFA, PARVG, ZNF655, TRIM3, ZMPSTE24, APLF, EFCAB12, EPHA8, TOPAZ1, GTF3A, XIRP2, KCNG4, PRR35, LOC100153093, BET1, CACNA2D2, POLI, ADGRG5, HPD, TSR2, R3HCC1L,
POLR2J, PLIN4, SPATA20, MIR184, MIF, PTPN5, ARHGEF15, LRRFIP2, EMID1, HYAL1, ADA, P2RY10, ZUP1, SLC2A13, LRWD1, MFN2, NTHL1, GPR87, DNAJC21, RPA1, RINT1, CCDC170, CEP135, FES, BTBD8,
C11orf1, NSUN3, JUNB, MICALL2, MED27, TMEM151A, SRD5A1, CLN8, C12orf10, ZBTB18, GFRA2, CDH18, ABHD5, SHE, SECISBP2, CDKAL1, CIB1, SNRPD2, CTNNA2, KTI12, LIMK1, CASZ1, DHTKD1, TEX2, KLHL32,
TSTD2, CMTM5, GP2, METAP1D, LOC100153360, LOC100152206, RBM17, ANKRD22, PATZ1, IGDCC4, KIF11, SEMA4G, C1orf131, NDUFB1, LOC100519506, LRRC32, CERCAM, ZNF687, ISOC2, NOPCHAP1, SERINC2, SCN3A, UBD, ZNF648, METTL4,
WNT7A, ISX, FLT3, TNS2, EXOSC1, ZGPAT, CRYBG1, KCNB1, ACAD11, WIPI2, TLDC2, OSGIN2, TTC7A, F2RL2, RBM27, BAMBI, CDK5RAP2, MPDU1, OSBPL5, ELP1, TBX2, DNPEP, ALG2, LRSAM1, CXXC1,
SLC47A2, TDRD1, LOC100153240, LMTK2, PSMC2, CCDC120, TGDS, ZDHHC7, INTS6L, PLCXD3, MYT1L, PIGQ, TAMM41, NMNAT2, LOC100514009, CAPG, TBC1D14, HIVEP1, I3L7K4_PIG, CCDC126, C12orf65, TUBGCP4, TST, CSF2, KIF1C,
TBC1D32, MYD88, RTF2, SVOP, P2RX5, MDFI, SCLT1, TRMT13, CNR2, AVPR1B, PCDH1, C19orf54, GPATCH4, CCL24, PRPS2, DISP2, NHERF1, NXPE3, RFC1, RNF141, MIR2411, DDX52, CNTN6, NCOA7, SLC32A1,
HK1, WFDC3, KMT5A, PEBP4, NUP210, AMMECR1, MMP24, INIP, FTSJ1, CDK15, LOC100626318, DBNDD1, ADAMTS15, CRADD, REXO1, GPRC6A, LOC110259006, MIR1271, EFCAB7, MYBBP1A, PLXNB1, CEP76, SRGAP1, TBX20, CLEC11A,
LOC100523670, POLB, CDCP1, ZMAT3, ALDH16A1, USP36, ZNF143, ATG13, IGFBP2, UROD, VWA1, MMP7, ZC3H12B, STIP1, PDE9A, AEN, ELAVL3, SEZ6L, AVP, CPT2, TGFB1, MMRN1, SLC45A1, BARD1, TLE2,
KHK, ESRRG, CACNA1E, PTPRU, CIART, PIF1, F1RXJ3_PIG, THAP7, APOBEC3B, CMAH, PLA2G1B, NDUFA10, NKIRAS2, GRIP1, TMEM26, PTPN7, PIAS4, TDRKH, CFP, CARMIL1, TSR3, ARRDC3, DCTN3, PPM1L, PPP2R2C,
COPS8, TMEM229B, SIM1, ANKRD46, GJD4, HOXA4, RAP1GAP, PRM2, SYN1, NHSL3, RFK, STK10, TM2D2, SELL, SLC35B1, NLN, ASXL1, LHFPL7, RAPGEFL1, PPAT, RNPEPL1, SLC25A26, GSTZ1, PTRH2, PARS2,
CBR4, CCDC188, FN3KRP, ARHGEF5, ME3, NR4A2, FA2H, KDM3A, TFE3, CEP97, CENPK, TTC4, SLC35F5, AKAP10, ALB, LRP8, KCNK15, ID1, TRIM15, TFCP2L1, DHX36, IHH, CENPV, SOST, KIF24,
SERPINI2, ROGDI, VARS2, CD72, TMEM200A, TRMT2A, RASSF10, LMBR1L, PMPCB, PCGF3, IGF2BP3, ADGRG2, GEMIN2, SYPL2, TMEM67, RERG, SLC49A3, CD37, C1QL3, RXRG, LOC100518301, TARBP2, HOXD4, SGF29, ENOSF1,
GTF3C1, SLC35F2, PIK3IP1, ADAMTSL1, OTOS, ADAMTS4, SMAD6, GSE1, DBH, ZFAND2A, SCARF2, MIR362, IL21R, AMDHD2, SPATA2L, A0A5G2RNA6_PIG, DUSP2, SNX25, LRRC1, MAFF, SPRYD4, APOOL, UBTF, ANXA9, RWDD1,
OBP2B, PLPP6, SFT2D3, UTP14A, GGT5, MAN1A1, CMTR2, NUDC, UNC119, CASQ2, SGPP2, MGAT2, WDR11, PLPP7, SLC10A2, NACAD, SPSB4, ZFP30, USP6NL, BTD, B3GALT1, SMYD5, HHIPL1, LIPM, TBC1D2B,
ATXN2L, EVI5, OTULINL, LOC100521825, DHRS4, ACBD5, SNX33, PYGB, TMTC4, ANKS1A, MCM3AP, IL25, ST6GALNAC5, OGG1, TMEM243, NSUN4, EIF4ENIF1, MTM1, MYL1, ZBTB6, DIPK1B, CEP43, P2RX2, MROH6, WDR3,
ISCA2, PRDM15, KAT2A, KBTBD8, ADRA1B, POLR3C, ENO4, DDX42, C11orf80, FBXO40, CYP2U1, GNG14, CACNA1D, PBXIP1, WDCP, ECD, UBQLN3, FHIP1B, MYPOP, MYC, GNRHR2, MKRN1, TTI1, SFTA2, C9orf131,
PDE11A, TMEM204, A0A287BS73_PIG, RAB34, KLF1, RUVBL2, FOXD4, CDC42BPB, CD248, GDF9, SPATA17, ASCL4, LCN15, ZBTB2, WDR46, MN1, RASGRP3, PLA2G4A, FKBP7, TRPC4, CTNND2, GRAMD1B, SRPK3, SEMA6C, USP47,
TAPT1, SYCE1, XYLT1, GLA, POLR3B, HPN, CERS3, GPR173, SS18L2, LRRTM3, TUBGCP5, PPP1R1A, TMEM234, KCTD1, KLHL35, BEX3, DCAF10, NKX1-2, PAMR1, CACNB3, DHX58, PRKG2, HDGFL1, SMIM19, LOC100738739,
WDR48, TMEM151B, HOXD9, PSMD6, CUL4B, TTPAL, LRFN3, UFSP2, GIGYF2, ABHD4, PCED1A, EEF2KMT, STXBP1, TXNDC17, CWC22, TRMT9B, ACSM5, TEX44, PRLR, KIFC3, CLIC2, AMER1, WDHD1, SLC41A2, ADD2,
HECTD4, ANKRD13B, SEMA7A, TMEM213, FAM199X, MIR323, GALK1, ARL2BP, KIAA1614, ANAPC15, SERAC1, DCLK2, MTMR14, GOLGB1, TGS1, TMEM201, SEC22A, DNAJC15, NDUFS5, ABCF1, BCAS4, CRACR2A, GATAD1, VANGL2, NPAS3,
RSRC1, NOS1AP, CASR, ZNF81, LOC100524156, GPSM3, CNGA2, DLEU7, ARHGAP30, NLE1, LOC100516454, PADI4, CLEC16A, MRPS18B, ORC1, NARS2, ATPAF2, LPIN1, ZER1, BSPRY, SEC23B, VGF, FGF10, RASA2, ATP5MK,
TIPRL, TRAPPC14, VAMP2, RARS1, TAX1BP3, CELSR3, BTBD19, FCAMR, TMEM198, THOC6, CRELD1, AQP9, FBXO39, LOC100523079, PNPLA8, CRTAC1, SP110, NIM1K, ST14, PFKFB1, CMTM6, IER3IP1, SLC35A3, JMJD6, PYM1,
ASAP1, IGF2BP2, GSDMD, FUBP3, CD93, AP5M1, SPNS1, SNAP29, LDLRAD2, TNFSF15, MRPS34, SPINT1, ARHGEF16, HYOU1, PRKAR1B, XPO4, INS, BLVRA, F1RI37_PIG, PRDM12, MTX1, STX4, ZNF235, KCNH2, LOC100152878,
PILRA, PSD3, PDE1B, TMEM109, KCNC4, EIF4E2, SMG6, CAVIN4, PRSS16, UBA5, SLC37A1, PJA1, TSC2, STRIP2, SLITRK6, NOLC1, SERPINB1, SHISA2, RIPOR1, ASAH2, POMT2, TSPAN9, TRMT10B, RMP64, DEGS2,
HINT3, ING3, RHBDD3, SIX2, LOC102165149, OR51E2, VPS18, CTNNBIP1, CCDC33, MDFIC, GOLT1B, RNASEH1, C3orf18, SLC29A3, TMEM51, COQ8A, LOC100521140, BCAP29, LOC110258581, EGLN2, RNF182, LCN6, DOCK10, RAB19, NFRKB,
DNAAF8, CES1, MAU2, JPH2, NECTIN4, MRPS27, TNFRSF1A, ZNF335, LOC100517900, CD2, GPA33, CPS1, KATNB1, LOXL4, LOC100153913, SRP54, RIDA, PLEKHG3, BANK1, CISH, ALG14, A0A287B8J8_PIG, STRA8, HMGCL, RACGAP1,
CHCHD5, GLRX3, LBP, MRPS17, MOK, NEU1, MIGA1, GREM1, SMPDL3B, RANGRF, SNX2, GPD1, RANBP3, CORO1A, C5orf34, ECRG4, HAVCR1, MDC1, GNPAT, KCTD7, NKX2-4, SLC25A21, BLTP2, UBXN8, COX7A2,
TSPO2, CERT1, KATNIP, TMEM38A, ZNF622, ERI2, SCNM1, ADI1, GALNT9, CEBPA, SOX21, HOXB5, STAG1, ICE1, DMAP1, CELF1, PSEN2, KCNMB3, MIR484, CEP20, TTC5, GABRQ, CFI, SETDB2, KHDRBS3,
RGCC, PCSK2, GABPB1, MAPDA, LOC100515551, LOC110255221, MERTK, PTGS1, TBC1D22A, FKBPL, MRPL12, REG4, CHL1, CLC, MSANTD4, MTFR2, TMEM44, ZNF777, ADAM8, PRF1, G6PC3, LOC100513863, SLC9A2, POLD2, MTFMT,
PTK2B, B3GLCT, PCNP, GLDN, B3GALT2, COL9A1, QPCTL, LRRN3, PROX1, COL4A5, PRPF40B, RAD51B, BAG1, DAZAP1, TNFAIP3, KPNA7, FZD10, GON7, TMED5, HOXA7, SRP68, CDC40, SETD1B, VDAC1, PCYT1B,
GUCY2D, ZIC1, FOXL1, ARHGEF40, ZNF792, SUPT6H, ALG6, STX1A, TRAF7, CORO2A, NELFB, STRBP, JARID2, NIP7, SETD6, PHF1, TMC3, LOC100155823, GABRB2, LOC100154959, METRNL, PDCD7, MRS2, PLPPR5, LOC100620277,
ALKBH2, PLPP5, ARL6, MYO16, MED4, RABL6, LOC100512873, RAB36, PPM1G, GALNT3, CHRNA9, NUP188, ZNF79, CLDN17, FBLL1, AIFM1, SLC52A2, ZNF541, LCOR, MPZL2, POLR1E, UTP20, APH1B, MESP1, CNIH3,
DIPK2A, RXFP1, PBX3, MID1IP1, PTK7, SHARPIN, C12H17orf75, SCUBE3, CMAS, BAP1, APLP1, RBM24, ZMAT5, RBBP9, PLAAT3, STYK1, GNPDA2, POLG, ZNF268, SYT1, LRP3, FAM180A, DCTN6, SSR4, CFAP36,
VPS37D, TARS1, WNT4, TMEM54, CELF4, CCDC60, PPP1R3G, MGST2, RNF167, ssc-miR-708-5p, CYP19A1, SORD, RARA, CDC25A, AP3M2, FOXA2, LOC110256581, SEC16B, SEC61A2, SLC35B2, PACC1, ZNF2, HEXIM2, SLC5A2, VTI1B,
TBC1D1, TTC1, C14orf119, PHC1, IL17RC, CDKN2AIP, MOV10, DCAF11, PTCRA, GPR37L1, NEK10, USP21, TMEM140, SNRPE, MIR652, RNLS, RHOBTB3, CD1.1, CCL17, MRPS7, FAM234B, PRDM10, SCML2, ATP5MG, GPRC5C,
MCM4, SLC20A2, CLEC19A, FSTL5, GRIK5, ARMC7, SLC35A1, INTS8, SYBU, STX3, CNTN5, PIM1, TBPL1, STEAP4, AMOTL2, CRISPLD1, COMMD6, NOC4L, NKX2-1, TRIM68, CLIP2, TBC1D31, ANTKMT, RNF114, LOC100512945,
A0A5G2R0J5_PIG, ERO1B, SENP2, GNB1L, DPYS, LOC100523805, IGFALS, IFN-DELTA-5, SLC2A5, URB2, CLIP3, ILF3, C11orf54, UCP3, MTHFD2, LIN7A, FBLIM1, EIF2AK2, ARAP2, PRPF4, TXLNB, LOC110258087, INA, SRSF12, DTL,
DIS3L2, KIF20B, TRAF4, EXD3, MON1A, CDK3, TATDN1, ZNF45, POP4, RIPPLY1, SH2D3C, ASPHD2, FMO5, MICAL1, FIBIN, NCAPD3, ANGPT2, SPC25, AP1AR, GMPR, SIRAL2, PHTF1, SFXN2, MMD, G2E3,
GATA2, NPL, ssc-miR-545-3p, TACC2, XRRA1, PIK3R4, MPHOSPH8, SFSWAP, A0A5G2QQM5_PIG, SIRT5, GRB10, PWWP3A, TP53I13, TATDN3, ABCB9, MSX1, C2orf73, STING1, USP28, WEE2, PSMA5, MYO6, RPS11, ROPN1L, NIT2,
NEDD4, HAX1, MTARC1, ADAM15, RDH11, EGFLAM, VRK1, ABCC3, NMI, WDR45, GTPBP2, RBM14, FAM110B, BUD23, ZBTB1, GRAMD1C, IRF6, GFI1B, METTL21A, FAXDC2, DCLRE1A, ADGRA3, CLCN6, MGAT5B, LOC100518330,
GABARAPL2, KASH5, AASDHPPT, ZNF48, ssc-miR-28-5p, UPK3A, MX1, DNAH10, TMEM132B, PHF14, WDR31, E2F3, ACOT13, CHEK1, PRPF3, SLU7, GDF2, FOXI2, LOC100525471, PPP1R10, C15H2orf69, RAF1, TCFL5, WWC2, MYCL,
PITX3, SCO2, GGPS1, OGFOD2, ATG16L1, HMGA2, AS3MT, PRKAB1, USP19, ZNF174, MTIF2, MAGOHB, SMN1, TAF5, MGAT3, MYO1G, KDM8, PPTC7, TMCC2, GFM1, FAM185A, CASP8AP2, TTC39C, LRIF1, MED24,
TMEM52, NOS2, RECQL5, B3GAT1, HNF1A, LIF, SGSM1, SMAD7, ISM1, ITIH2, ZNF671, RTCA, TMEM143, AGPAT2, NOL8, PDSS1, JPT1, MMS22L, KISS1, IRF2BP1, CCDC137, LMCD1, TMEM65, OIT3, LYSMD4,
SEMA4F, IGSF11, GALNT5, SPART, LZIC, ZMYM5, TMEM154, MIR218-1, TMEM165, TTF2, RHCE, LOC100516511, ZFYVE27, LOC100154179, CCDC81, CKAP2, ATP1B2, NKX2-8, SFXN5, SELENOT, LOC100520991, HIRIP3, ADPGK, PIR, ABL2,
APEH, NLRC5, INTS1, BTNL9, CHD1L, TRAIP, MGME1, RPP30, NGDN, MDGA2, L1CAM, LMX1A, TACR2, MAFK, RFC4, ADCY3, LOC102165484, SHROOM3, IMMP2L, ACADL, GDF10, ADAM11, RAB25, ASNS, TBX15,
IL1B, CDK2AP1, KIF15, NCAPD2, SLC9A4, ANKS6, IFRD2, CDC34, CDIP1, ANKRD29, DHX30, DARS1, GJA5, CTTNBP2, WRAP53, TOMM20L, ABCA6, TRAPPC11, F1RF63_PIG, IL1RAPL1, FAM117B, HPS5, TAF4B, MIR32, FXN,
SH2D7, MEIS3, TNFAIP8, HOMER2, SORCS3, C14H22orf15, RNF214, UBR3, TUBA8, C12orf50, THAP5, DPF3, NFATC2IP, SIRT7, TBC1D15, DTX3, GOLGA2, GSTCD, TIMM29, UBASH3B, LOC100523076, NDUFS1, EED, BAX, FOXB1,
SPCS1, PPM1M, MS4A12, SLC38A10, SFI1, BMI1, KBTBD7, TBX19, DNAJC5B, AFG1L, TCEAL4, ACKR5, VWA2, ERCC6, SLC25A37, CDK11, MYOZ2, GAREM2, RXYLT1, DDX46, RRN3, PKLR, RUFY3, DACH1, MAD2L2

Term: urinary bladder
A membranous sac in many vertebrates that serves for the temporary retention of urine and discharges by the urethra.
Identifier: BTO:0001418
Parent terms: is a bladder; part of urinary tract; part of urinary system
